# splenic disease

Organism: Homo sapiens
Source: Rat Genome Database disease ontology annotations
Evidence codes: EXP inferred from experiment

Diseases involving the SPLEEN.

Genes annotated directly (5):
- AHR (aryl hydrocarbon receptor): EXP from CTD PMID:20961953
- APC (APC regulator of Wnt signaling pathway): EXP from CTD PMID:35362542
- CYP1A2 (cytochrome P450 family 1 subfamily A member 2): EXP from CTD PMID:20961953
- FAS (Fas cell surface death receptor): EXP from CTD PMID:38555047
- TLX1 (T cell leukemia homeobox 1): EXP from CTD PMID:7908720

Further genes annotated to more specific terms (99):
- ACVR2B (activin A receptor type 2B)
- AICDA (activation induced cytidine deaminase)
- ANKS6 (ankyrin repeat and sterile alpha motif domain containing 6)
- AP1B1 (adaptor related protein complex 1 subunit beta 1)
- BICC1 (BicC family RNA binding protein 1)
- CC2D2A (coiled-coil and C2 domain containing 2A)
- CCDC39 (coiled-coil domain 39 molecular ruler complex subunit)
- CCL4 (C-C motif chemokine ligand 4)
- CCR2 (C-C motif chemokine receptor 2)
- CCR3 (C-C motif chemokine receptor 3)
- CCR5 (C-C motif chemokine receptor 5)
- CD163 (CD163 molecule)
- CD40 (CD40 molecule)
- CD40LG (CD40 ligand)
- CD79B (CD79b molecule)
- CEP290 (centrosomal protein 290)
- CFAP45 (cilia and flagella associated protein 45)
- CFAP52 (cilia and flagella associated protein 52)
- CFAP53 (cilia and flagella associated protein 53)
- CFAP61 (cilia and flagella associated protein 61)
- CFC1 (cryptic, EGF-CFC family member 1)
- CFC1B (cryptic, EGF-CFC family member 1B)
- CIROP (ciliated left-right organizer metallopeptidase)
- CIROZ (ciliated left-right organizer protein containing ZP-N domains)
- CLEC4M (C-type lectin domain family 4 member M)
- CPLANE2 (ciliogenesis and planar polarity effector complex subunit 2)
- CRELD1 (CRELD disulfide isomerase 1)
- CRIPTO (cripto, EGF-CFC family member)
- CRP (C-reactive protein)
- CSF2 (colony stimulating factor 2)
- CXCL10 (C-X-C motif chemokine ligand 10)
- CXCL8 (C-X-C motif chemokine ligand 8)
- DAND5 (DAN domain BMP antagonist family member 5)
- DAW1 (dynein assembly factor with WD repeats 1)
- DEMA1 (DPM1 ER membrane anchor 1)
- DNAAF1 (dynein axonemal assembly factor 1)
- DNAAF3 (dynein axonemal assembly factor 3)
- DNAH11 (dynein axonemal heavy chain 11)
- DNAH2 (dynein axonemal heavy chain 2)
- DNAH5 (dynein axonemal heavy chain 5)
- DNAH7 (dynein axonemal heavy chain 7)
- DNAI1 (dynein axonemal intermediate chain 1)
- DRC1 (dynein regulatory complex subunit 1)
- FLNA (filamin A)
- FOXH1 (forkhead box H1)
- GDF1 (growth differentiation factor 1)
- HLA-DQA1 (major histocompatibility complex, class II, DQ alpha 1)
- HLA-DRB1 (major histocompatibility complex, class II, DR beta 1)
- HMOX1 (heme oxygenase 1)
- HRAS (HRas proto-oncogene, GTPase)
- IFNG (interferon gamma)
- IFT74 (intraflagellar transport 74)
- IL10 (interleukin 10)
- IL10RA (interleukin 10 receptor subunit alpha)
- IL18 (interleukin 18)
- IL1B (interleukin 1 beta)
- IL27 (interleukin 27)
- IL2RB (interleukin 2 receptor subunit beta)
- IL32 (interleukin 32)
- IL6 (interleukin 6)
- IRF5 (interferon regulatory factor 5)
- KRT18 (keratin 18)
- LEFTY2 (left-right determination factor 2)
- LTA (lymphotoxin alpha)
- LTB (lymphotoxin beta)
- LURAP1L (leucine rich adaptor protein 1 like)
- MBL2 (mannose binding lectin 2)
- MEGF8 (multiple EGF like domains 8)
- MIR146A (microRNA 146a)
- MIR155 (microRNA 155)
- MIR21 (microRNA 21)
- MMP21 (matrix metallopeptidase 21)
- MNS1 (meiosis specific nuclear structural 1)
- NFE2L2 (NFE2 like bZIP transcription factor 2)
- NME7 (NME/NM23 family member 7)
- NODAL (nodal growth differentiation factor)
- NPHP3 (nephrocystin 3)
- ODAD2 (outer dynein arm docking complex subunit 2)
- PCSK5 (proprotein convertase subtilisin/kexin type 5)
- PIEZO2 (piezo type mechanosensitive ion channel component 2)
- PIK3CD (phosphatidylinositol-4,5-bisphosphate 3-kinase catalytic subunit delta)
- PKD1L1 (polycystin 1 like 1, transient receptor potential channel interacting)
- PSME4 (proteasome activator subunit 4)
- RAB23 (RAB23, member RAS oncogene family)
- RAMP2 (receptor activity modifying protein 2)
- RFX3 (regulatory factor X3)
- RNF128 (ring finger protein 128)
- SERPINF1 (serpin family F member 1)
- SLC11A1 (solute carrier family 11 member 1)
- SLIT2 (slit guidance ligand 2)
- SMC6 (structural maintenance of chromosomes 6)
- STAT4 (signal transducer and activator of transcription 4)
- TAOK1 (TAO kinase 1)
- TBC1D32 (TBC1 domain family member 32)
- TLR2 (toll like receptor 2)
- TMEM67 (transmembrane protein 67)
- TNF (tumor necrosis factor)
- USP11 (ubiquitin specific peptidase 11)
- ZIC3 (Zic family zinc finger 3)

Identifier: DOID:2529
Synonyms: dyssplenism; spleen disease; splenic diseases
Parent terms: is a lymphatic system disease
Child terms with annotated genes: visceral heterotaxy (56); hypersplenism (1); Splenic Neoplasms (3); hepatosplenic schistosomiasis (4); visceral leishmaniasis (36)
